Organism: Homo sapiens
Source: miEAA, NPInter mature

microRNAs (7):
hsa-miR-665, hsa-miR-603, hsa-miR-499a-3p, hsa-miR-185-3p, hsa-miR-4306, hsa-miR-525-3p, hsa-miR-3163

microRNA set: ACOT1
